Organism: Mus musculus
Source: miEAA, GO Annotations indirect mature

microRNAs (8):
mmu-miR-26a-5p, mmu-miR-19a-3p, mmu-miR-1192, mmu-miR-495-3p, mmu-miR-184-3p, mmu-miR-31-5p, mmu-miR-146a-5p, mmu-miR-9-5p

microRNA set: positive regulation of neuron projection arborization (GO:0150012)
